Transcription factor: HNF4A (hepatocyte nuclear factor 4 alpha)
Species: Homo sapiens
Database: ChEA3 tissue library, endocrine glands
Content: genes co-expressed with the factor in samples of this tissue

Co-expressed genes (300):
MOGAT3, B3GAT2, PLD5, STK31, CYP2C19, UBTFL11, HMGN1P14, ESRRB, EEF1A1P31, SPATA4, DPPA3, KLRK1, LMOD3, DAW1, DDX4, LYPD4, RP1-34L19.1, RP11-680E19.1, RBFOX3, AC000367.1, DIS3L, TCL1B, MARCHF6, ITPRIPL1, RP11-43P5.1,
ST8SIA1, APOOL, RASGEF1B, RNF168, RP11-462B18.1, PCDHGA10, WIPF3, MYADML, PDCD4, NCALD, GMFB, SINHCAFP3, PRRG3, RNF122, SEPTIN12, KCNJ15, CNKSR2, FZD7, KNL1, TEX11, DNAJB5P1, RP3-499B10.3, BMPR1B, NOG, RPL23AP15,
SLC3A1, SLC2A4, BUB1B, FGF23, GPR35, MYOG, SCYL3, BTN3A2, SLC25A48, RP11-113I24.1, CFAP251, KCNJ2, AC073055.2, HEPACAM, KCNH6, ARHGEF26, KAT7, CPEB1, GPR83, RPL12P13, BUB3P1, ZNF302, VRK3, HIF3A, UBE2N,
RP11-324H7.1, SCGB2A2, RPS6KA6, MAST4, RP11-312J18.5, CHMP4B, EFNA5, AL353898.1, BTBD7P1, USP8, AIPL1, KHDC3L, MAEL, ZBTB8A, AC005086.2, RPGRIP1, GRIN3B, FAM124A, CELF4, DNAH3, TTC17, IL1RAPL1, PHACTR1, RP11-111M22.2, RPSAP48,
VSX2, MTND4P6, LRRC4C, NOX4, LLNLF-187D8.1, PAX5, GPR85, AC006509.7, ARHGAP42P5, GDPGP1, ZNF688, VENTX, CACNA1A, RP13-492C18.2, RP11-694O4.1, RP11-44M6.3, LIPH, C10orf67, MIXL1, SENP7, TNFSF13B, RBM20, GRIN2A, HS3ST3B1, RP13-93L13.2,
SMIM31, ZNF26, HS3ST1, MACC1, RBM22P2, STK33P1, PLEKHA3, PDGFA, LPIN3, CLDN11, ZNG1E, BUB1, KLF17, RP11-617J18.1, SCN11A, MAFF, AC008686.1, GRM3, RP11-38O23.4, ARID5B, FGF8, ADAMTS4, RHEBL1, GJD2, GFOD1,
IL10, CD300E, BACH2, ATAD3C, TUBB8, RP11-484L7.1, KCNMB1, DEPDC4, DNAH12, IL5RA, MLLT3, LPAR4, SPIB, ONECUT3, CHST5, GPM6A, LIN52, NR6A1, DNAJC28, BPNT1, TPH1, EYA1, CPAP, AKAP5, USP9YP3,
SLC7A3, GBP1P1, TADA2A, DPP6, RBM46, KCNJ3, LYRM1, LPAR3, RP11-473P24.2, AK9, TCL1A, BNIP3P28, STMP1, CARMIL1, SUSD5, RAD54L2, CDX1, CFAP157, NPAP1, RPS6KL1, LIN28A, SP110, TPM4P1, RIGI, PPM1K,
SLITRK2, MORN3, LAMB4, SPINK9, YPEL1, DPPA4, MTHFD2P1, TBX6, CCDC170, PLAG1, MARCKSL1P2, NTNG1, MS4A10, LCMT2, ZNF395, RP11-257K9.8, SENP2, CD47, CDH19, ANKS1B, CACNA1D, HTATSF1P1, C3orf70, PEX11A, XAGE5,
TTPAL, PRAME, H2AC1, SV2C, PKP2, TAT, DNMT3A, RHOXF2B, DDX43, CDIN1, PTGIR, RP11-290O12.1, RP11-350G24.2, GPM6B, RP11-1016B18.1, SLC7A14, AC091493.1, MYO15A, THRB, RRN3P3, NMUR1, FOXP1, MYO3B, SRGAP1, NPY,
CNDP1, CEP41, PRR16, GYPE, SIM2, TRIM71, LUZP4, OTC, TTC39C, PRCP, TMPRSS12, SCIN, DLX6, RP11-217O12.1, RP11-354K4.1, PKD2L2, VAV1, SPANXN1, ANKRD55, RPL21P119, SYCP3, RP11-566K19.12, ATP5F1EP2, DAZL, CADM2,
SENP5, ZNF490, CEP43, SLC25A45, EML6, TMBIM4, NPFFR1, NKX3-1, ZNG1C, PCDHB1, UBE2D4, ANP32BP1, AURKB, SEC11B, CTD-2651B20.5, SLA2, KLLN, TAF12, NDST4, CLDN18, RP11-50D9.1, ST13P18, RP5-1198O20.5, LRRC69, FBXO27
